# GOBP_RESPONSE_TO_SYMBIOTIC_BACTERIUM

Organism: Mus musculus
Source: MSigDB 2026.2.Mm, GO biological process

response to symbiotic bacterium

Members (7):
Reg3g, Slc22a5, C4bp, Gpx2, Gpx1, Slc22a21, Zp3r

Exact source: GO:0009609
